GOBP_ECTODERMAL_CELL_DIFFERENTIATION
Homo sapiens, MSigDB 2026.2.Hs, GO biological process

ectodermal cell differentiation

Exact source: GO:0010668

Members (5):
- EDA2R (ectodysplasin A2 receptor)
- ITGA6 (integrin subunit alpha 6)
- ITGAM (integrin subunit alpha M)
- MIR145 (microRNA 145)
- FZD7 (frizzled class receptor 7)
